Gene list: Trimethoprim
Species: Homo sapiens
Database: Enrichr library MAGMA Drugs and Diseases
Set type: genes mapped to variants associated with a trait
Resource: https://github.com/nybell/drugsets/tree/main/DATA/GENESETS

Genes (12):
CBX1 CYP1A2 CYP2C19 CYP2C8 CYP2C9 CYP2D6 CYP3A4 DHFR G6PD GSTM1 MPO TYMS
